GO term: ectoderm development
Species: Sus scrofa
Database: Gene Ontology annotations
Description: The process whose specific outcome is the progression of the ectoderm over time, from its formation to the mature structure. In animal embryos, the ectoderm is the outer germ layer of the embryo, formed during gastrulation.
Identifier: GO:0007398
Parent terms: is a tissue development; is a animal gross anatomical part developmental process
Aspect: biological process
Evidence codes: IEA electronic annotation

Genes annotated directly (1):
- SMURF1 (SMAD specific E3 ubiquitin protein ligase 1): involved in, IEA
